hsa-miR-4717-3p
Homo sapiens, Harmonizome dataset TargetScan Predicted Nonconserved microRNA Targets

Link: http://www.targetscan.org/cgi-bin/targetscan/vert_70/targetscan.cgi?mirg=hsa-miR-4717-3p
Set type: microRNA
Association: target gene-microRNA associations predicted using nonconserved miRNA seed sequences
Measurement: association by computational motif search

Genes (469):
PCP4L1, NEUROD4, CMTM4, PUM2, BAALC, NIPSNAP2, SEMG1, BACH1, PALMD, ZBTB38, SPHKAP, MFAP3L, PEX2, RNASE9, C6orf89, FAM151B, PCDH10, LIN54, ERP27, GEMIN4, MUC7, GRB14, FSHR, FUBP1, EML4,
BECN1, ABCA1, SERTM1, CALB1, CGNL1, PPEF2, ELOVL7, NIPAL3, METTL2A, MOSPD1, TTC7B, OSGEPL1, TOX, PRDX6, MAGI1, ZNF626, PBLD, RPL32, AMOT, ZNF780A, PRX, TTLL10, TMEM163, VEPH1, KEAP1,
NDP, FOXS1, CETN3, ADAM30, SLC4A1AP, ZNF543, METTL2B, STC1, LCLAT1, POMP, EIF5A2, MYB, FMOD, DSTN, DYNC1LI1, ENOX1, HSPA12A, SPAG11B, SPAG11A, GSAP, TRIM25, WDR47, SPATA33, CSPP1, APOL4,
ZNF616, ALDH1A2, SLC22A10, NAT8, GIN1, TLNRD1, SURF6, SLC16A5, ZNF263, MAP1LC3B, MTRNR2L4, CEPT1, FYB1, ASAH1, NCOA7, DIRC1, CFAP161, MRPL54, COL21A1, KCNJ2, ARHGEF10, PUS7L, TNK1, SLC5A1, NXNL2,
CD164L2, ERLIN1, PLXNA4, CAVIN2, HTR4, SLC27A4, GPR173, GPR176, GOLGA6L1, RUFY3, ZNF670, TACR2, GNG3, TBL2, METTL16, GBA3, SET, ANKRD45, KPRP, TP53INP2, C8orf33, CYTH2, PHF13, CCL4L2, UGDH,
POLR3F, GOLGA6L6, KCNA1, TRMT9B, CRYBA4, OOSP2, PPIF, TMEM225B, ZNF197, ZNF510, CCL4L1, C14orf180, PTDSS1, SLC9A4, FTCD, GPR83, CFAP251, PTPRM, FSAF1, DHCR24, SLCO1A2, LOC554223, SELENOH, SYNJ1, ADGRG1,
MYO1F, SNX6, FLCN, CPSF2, POGLUT1, MCMBP, TBC1D2, DNAJC14, BTC, MR1, ADORA1, COPA, RUNDC3B, CUX1, TKFC, SLC11A1, LIN28B, CENPB, NAPB, INPP5B, TPI1, GTF3C3, URB1, PHETA1, RAPGEFL1,
TRAK1, PRKCQ, ZNF223, CLDN1, TP63, KIFAP3, SPPL2B, DIPK2B, ZNF502, POLR2D, IPCEF1, ZNF649, P4HA1, GABPA, TRDMT1, RAP1GAP2, PNPO, NR2E1, STEEP1, PRRT4, ARL2BP, PLEKHS1, ZNF285, EML6, TIPE2,
ZNF48, ZNF709, JAM3, PELI3, ARNT2, CHST10, GABRA5, SLC26A1, TAF1, CDKL3, FBN1, KRTAP4-1, MRPS6, VANGL2, ALMS1, ARHGAP18, CCNA1, FRMPD2, FAM114A2, PITHD1, CPA3, TUBA1B, BCCIP, POC1B, SLC9B2,
TTC23, CDC50B, TBX19, TCF7L1, ZDHHC15, MED15, ZNF740, PPP4R3A, RNF175, RAB27A, GPC3, PTGER3, MS4A15, CDH23, CASP2, MAP3K7CL, DSCR4, RAB5A, GRB10, FASLG, PRKAR1A, FREY1, RARA, TAF2, ABHD12,
TPK1, CSRNP3, ZNF627, HSF2BP, PPM1M, S1PR1, TRMT10A, KRT80, LAMTOR3, PUS10, F13A1, MARF1, OBSL1, MAGEA9B, SCML4, CABIN1, NMD3, EIF2A, BAAT, CNKSR2, SOWAHC, CHID1, NUB1, HOXA4, ENO4,
JOSD1, LRRC27, ZBTB10, AWAT2, TLCD3A, SPIN3, LINC02694, ARFGAP3, IFNAR1, MAGEA9, MARS2, TKT, KIAA1191, INF2, EEF1AKMT3, RIMBP2, PPIL4, ARL8B, SLC16A12, COLEC10, CCDC170, TUBGCP5, SUCLG2, WDR48, PPP3CB,
SMARCAD1, THOC2, REEP1, ZNF841, RALA, CAST, TSEN2, RRP15, DNAJA3, HOXC11, S100A7A, SCN1A, CTSB, SHQ1, KCNJ12, NAT9, EPB41L1, PLCB1, ORC4, SLC36A3, F2RL1, RGL1, ADRB3, C11orf87, HSPA4,
FAM220A, SQOR, PCDHA9, TRIM61, RIT1, HPS3, CLCA4, FYCO1, GOLPH3L, PDZK1, ETNK1, GUCY1B1, DCLK1, MCM8, ZNF549, BMP7, RNFT2, PADI2, FSTL5, CD177, FOXG1, MSRB3, ALG9, PLEKHB2, HS3ST1,
ANKLE2, PTPMT1, WDFY2, THAP3, OR2C3, PTDSS2, KLRD1, FUCA2, HOXB13, ENTPD7, SH3GLB1, MACROH2A2, ROR2, ERAP1, TARBP1, ALX1, PSME3, SNRNP40, ASXL3, PIN4, RASAL1, BEX3, GPM6A, ADRB1, COMMD5,
ANO5, FBXO22, ZCCHC18, STK10, COL6A5, ATP2C1, TMEM106A, OCRL, SLC6A14, SLC35D4, RND2, ABHD15, DCAF4, CST9L, VEGFC, SHPK, PGAP4, DBI, KLHL30, ATMIN, CCDC144A, RNF168, GZF1, SPINK2, TMSB15A,
TPM3, LOC81691, GFOD2, TYW1, GATA6, ZSCAN20, PCLO, ZNF783, CENPF, TAS2R20, KCNA5, TRIM10, RNF213, RBM23, BTBD9, CDCA7, PKD2L1, HSD3B1, SLC45A4, USP45, GRK5, MCPH1, COL22A1, SUMF1, MPP7,
UBASH3A, PAPSS2, PDCD7, GRM1, SLC25A21, EIF3L, AP3M2, TYW1B, SLC35B3, IL7R, XPNPEP3, SULF2, CGN, PARP16, VASH1, NTN4, GLUL, UTS2B, PPP1R11, SLC36A2, PTCH2, RNF212, NINL, TBX5, TRH,
ZNF527, SLC25A22, STK26, ULK2, CA6, ARMH3, BEGAIN, RNF10, SYNPO, TMEM40, TUBB8, C9, HRCT1, NHERF1, FNBP1L, SPOCK3, HMGXB3, SPRED2, TF
